Compound: N-ETHYLMALEIMIDE
Organism: Homo sapiens
Source: Probes & Drugs

Targets (16):
- GMNN (geminin DNA replication inhibitor): biochemical pActivity 4.7
- PMP22 (peripheral myelin protein 22): biochemical pActivity 4.37
- NPSR1 (neuropeptide S receptor 1): biochemical pActivity 5.3
- LMNA (lamin A/C): biochemical pActivity 4.82
- NSF (N-ethylmaleimide sensitive factor, vesicle fusing ATPase): covalent
- POL30: covalent
- REP: covalent
- FAAH (fatty acid amide hydrolase): covalent
- FTRC: covalent
- ERO1: covalent
- MAPT (microtubule associated protein tau): biochemical pActivity 5.8
- MGLL (monoglyceride lipase): covalent; biochemical pActivity 4.78
- THPO (thrombopoietin): biochemical pActivity 5.8
- SLC6A3 (solute carrier family 6 member 3): covalent; biochemical pActivity 4.33
- ALDH1A1 (aldehyde dehydrogenase 1 family member A1): biochemical pActivity 4.85
- HRAS (HRas proto-oncogene, GTPase): inhibitor; covalent
